# MMP14

Organism: Homo sapiens
Source: miEAA, NPInter mature

microRNAs (6):
hsa-miR-1225-3p hsa-miR-192-3p hsa-miR-3127-5p hsa-miR-4257 hsa-miR-544b hsa-miR-762
